Organism: Homo sapiens
Source: miEAA, NPInter mature

microRNAs (1):
hsa-miR-106a-3p

microRNA set: RP11-506M12.1
